# pre-malignant neoplasm

Organism: Danio rerio
Source: Alliance of Genome Resources disease annotations
Evidence codes: IEA electronic annotation

A disease of cellular proliferation that results in abnormal growths in the body, which do not invade or destroy the surrounding tissue but, given enough time, will transform into a cancer.

Associated genes (48):
- baxa (BCL2 associated X, apoptosis regulator a): implicated via orthology, IEA based on Bax (Rno)
- bida (BH3 interacting domain death agonist): implicated via orthology, IEA based on Bid (Rno)
- casp3a (caspase 3, apoptosis-related cysteine peptidase a): implicated via orthology, IEA based on Casp3 (Rno)
- casp3b (caspase 3, apoptosis-related cysteine peptidase b): implicated via orthology, IEA based on Casp3 (Rno)
- casp8 (caspase 8, apoptosis-related cysteine peptidase): implicated via orthology, IEA based on Casp8 (Rno)
- cdkn1a (cyclin dependent kinase inhibitor 1A): marker via orthology, IEA based on Cdkn1a (Rno)
- fas (Fas cell surface death receptor): implicated via orthology, IEA based on Fas (Rno)
- fosaa (Fos proto-oncogene, AP-1 transcription factor subunit a): marker via orthology, IEA based on Fos (Rno)
- fosab (Fos proto-oncogene, AP-1 transcription factor subunit b): marker via orthology, IEA based on Fos (Rno)
- foxp3a (forkhead box P3a): implicated via orthology, IEA based on FOXP3 (Hsa)
- foxp3b (forkhead box P3b): implicated via orthology, IEA based on FOXP3 (Hsa)
- gli3 (GLI family zinc finger 3): marker via orthology, IEA based on Gli3 (Rno)
- gsk3ba (glycogen synthase kinase 3 beta, genome duplicate a): implicated via orthology, IEA based on Gsk3b (Rno)
- gstm.1 (glutathione S-transferase mu, tandem duplicate 1): implicated via orthology, IEA based on GSTM1 (Hsa)
- gstm.2 (glutathione S-transferase mu tandem duplicate 2): implicated via orthology, IEA based on GSTM1 (Hsa)
- gstp1.1 (glutathione S-transferase pi 1.1): marker via orthology, IEA based on Gstp1 (Rno) | implicated via orthology, IEA based on GSTP1 (Hsa)
- gstp1.2 (glutathione S-transferase pi 1.2): implicated via orthology, IEA based on GSTP1 (Hsa) | marker via orthology, IEA based on Gstp1 (Rno)
- gstt1a (glutathione S-transferase theta 1a): implicated via orthology, IEA based on GSTT1 (Hsa)
- gstt1b (glutathione S-transferase theta 1b): implicated via orthology, IEA based on GSTT1 (Hsa)
- insra (insulin receptor a): marker via orthology, IEA based on Insr (Rno)
- insrb (insulin receptor b): marker via orthology, IEA based on Insr (Rno)
- mapk1 (mitogen-activated protein kinase 1): implicated via orthology, IEA based on MAPK1 (Hsa)
- mapk3 (mitogen-activated protein kinase 3): implicated via orthology, IEA based on MAPK3 (Hsa)
- mbl2 (mannose binding lectin 2): marker via orthology, IEA based on SFTPD (Hsa)
- mhc2d8.45b1 (major histocompatibility complex class II d8.45b1): implicated via orthology, IEA based on HLA-DQB1 (Hsa)
- mhc2dab (major histocompatibility complex class II DAB gene): implicated via orthology, IEA based on HLA-DQB1 (Hsa)
- mhc2dbb (major histocompatibility complex class II DBB gene): implicated via orthology, IEA based on HLA-DQB1 (Hsa)
- mhc2dcb (major histocompatibility complex class II DCB gene): implicated via orthology, IEA based on HLA-DQB1 (Hsa)
- mhc2dgb (major histocompatibility complex class II DGB gene): implicated via orthology, IEA based on HLA-DQB1 (Hsa)
- muc2.1 (mucin 2.1): marker via orthology, IEA based on Muc2 (Rno)
- myca (MYC proto-oncogene, bHLH transcription factor a): implicated via orthology, IEA based on Myc (Rno)
- mycb (MYC proto-oncogene, bHLH transcription factor b): implicated via orthology, IEA based on Myc (Rno)
- nfkbiab (nuclear factor of kappa light polypeptide gene enhancer in B-cells inhibitor, alpha b): marker via orthology, IEA based on Nfkbia (Rno)
- ppm1da (protein phosphatase, Mg2+/Mn2+ dependent, 1Da): marker via orthology, IEA based on PPM1D (Hsa)
- ppm1db (protein phosphatase, Mg2+/Mn2+ dependent, 1Db): marker via orthology, IEA based on PPM1D (Hsa)
- ptch1 (patched 1): implicated via orthology, IEA based on PTCH1 (Hsa)
- shha (sonic hedgehog signaling molecule a): marker via orthology, IEA based on Shh (Rno)
- shhb (sonic hedgehog signaling molecule b): marker via orthology, IEA based on Shh (Rno)
- smad3a (SMAD family member 3a): implicated via orthology, IEA based on Smad3 (Rno)
- smad3b (SMAD family member 3b): implicated via orthology, IEA based on Smad3 (Rno)
- smad4a (SMAD family member 4a): marker via orthology, IEA based on Smad4 (Rno)
- smad4b (SMAD family member 4b): marker via orthology, IEA based on Smad4 (Rno)
- stat3 (signal transducer and activator of transcription 3 (acute-phase response factor)): marker via orthology, IEA based on Stat3 (Rno)
- sufu (suppressor of fused homolog (Drosophila)): marker via orthology, IEA based on Sufu (Rno)
- suv39h1a (SUV39H1 histone lysine methyltransferase a): marker via orthology, IEA based on Suv39h1 (Rno)
- tgfb2 (transforming growth factor, beta 2): marker via orthology, IEA based on Tgfb2 (Rno)
- tp53 (tumor protein p53): marker via orthology, IEA based on Tp53 (Rno)
- zgc:153993 (zgc:153993): implicated via orthology, IEA based on Bax (Rno)

Further genes annotated to more specific terms (191):
ywhaqa rxraa fgf6b cdkn1bb cadm1b lrp1aa top2a srsf1a si:ch211-241b2.5 cyp19a1a ptgs2b ercc4 oca2 ar pak2a zgc:73226 zgc:103601 cdk4 zgc:92313 si:rp71-1f1.5 il1b map2k7 ptena adam9a angpt1
timp4.2 prss60.3 igf2r cyp19a1b nuf2 ywhaqb hoxb13a brca2 tgfb1b casp6b.1 esr1 xpa erbb3a casp6a lrp1ab pdgfra birc5b fancf pak2b aurka src sfrp1b rela axin2 pgr
anxa1c socs1a sfrp1a birc5a dlg1a igfbp6b creb3l4 igf1 cyp26a1 ctnna1 socs3a areg ccne1 dlg1b ctnnb1 fosl1b zgc:101040 ctnnb2 bcl2b atm esr2a ccnd2a igfbp3 si:ch73-383l1.1 mlh1
vegfaa h2ax1 tlr9 alpl fgf8a mgp timp2a ptenb cdh1 tymp im:7151449 alox5a map2k6 mmp2 casp6b.2 srsf1b msh2 cadm1a ptk2aa fosl1a ercc2 ccng1 si:dkey-78a14.5 erbb4b ddb1
hdac6 anxa1b stat5a runx3 flt1 ccnd1 map2k4a vegfab faslg btg2 ptges fgf6a tp73 skp2 alox5b.2 dre-mir-21-2 polh si:dkey-30c15.12 akt1 anxa1a slc30a4 tp63 csf1rb dre-mir-21-1 rnasel2
hif1ab prkcaa xrcc1 timp4.3 socs3b ddb2 ptgs2a thrb erbb2 st14a bnip3 aurkb socs1b rb1 ccnd2b phb1 cdkn1ba knstrn mmp9 lef1 ptk2ab hif1aa anxa1d rnasel3 socs2
alox5b.1 tgfb1a terf2 bcl2a esr2b snai1a apex1 map2k4b mki67 fzd4 xpc ercc6 timp2b rxrab ercc1 tert igfbp6a erbb4a zgc:56622 carm1 amacr st14b h2ax ccnb1 si:dkey-78a14.4
caspa prkcab csf1ra adam9b alox5b.3 ercc5 snai1b pou5f3 hdac1 xiap cdkn2 erbb3b stat5b timp4.1 ercc3 fgf8b

Identifier: DOID:0060071
Synonyms: Precancerous Condition; precancerous conditions; Preneoplastic Condition; preneoplastic conditions
Parent terms: is a disease of cellular proliferation
Child terms with annotated genes: xeroderma pigmentosum (12); in situ carcinoma (176); actinic keratosis (5); Leukoplakia (20)
